GO term: negative regulation of VCP-NPL4-UFD1 AAA ATPase complex assembly
Species: Homo sapiens
Database: Gene Ontology annotations
Description: Any process that stops, prevents or reduces the frequency, rate or extent of VCP-NPL4-UFD1 AAA ATPase complex assembly.
Identifier: GO:1904240
Synonyms: down regulation of p97-Ufd1-Npl4 complex assembly; down regulation of p97-Ufd1-Npl4 complex formation; down regulation of VCP-NPL4-UFD1 AAA ATPase complex assembly; down regulation of VCP-NPL4-UFD1 AAA ATPase complex formation; down-regulation of p97-Ufd1-Npl4 complex assembly; down-regulation of p97-Ufd1-Npl4 complex formation
Parent terms: is a negative regulation of protein-containing complex assembly; is a regulation of VCP-NPL4-UFD1 AAA ATPase complex assembly
Regulates: negatively regulates VCP-NPL4-UFD1 AAA ATPase complex assembly
Aspect: biological process
Evidence codes: IBA biological aspect of ancestor

Genes annotated directly (1):
- SVIP (small VCP interacting protein): involved in, IBA
